Relations of Homo sapiens GAMT in curated interaction databases, through Pathway Commons

GAMT interacts with ANKRD16 (BioGRID) [PMID 33961781]; BCAR1 (BioGRID) [PMID 33001583]; BICD2 (BioGRID) [PMID 28718761]; CENPM (BioGRID) [PMID 33961781]; CHRNB3 (BioGRID) [PMID 33961781]; CRYZL1 (BioGRID) [PMID 33961781]; CSNK2B (BioGRID) [PMID 21988832]; DNAJB6 (BioGRID) [PMID 33961781]; FARS2 (IntAct/BioGRID) [PMID 26186194, 28514442, 33961781]; FOS (IntAct/BioGRID) [PMID 21988832]; FSD1 (IntAct/BioGRID) [PMID 28514442, 33961781]; GOLGA2 (BioGRID) [PMID 33961781]; HEBP1 (BioGRID) [PMID 35831314]; LCOR (IntAct) [PMID 35914814]; LHFPL4 (BioGRID) [PMID 33961781]; LPAR1 (BioGRID) [PMID 33961781]; MPST (BioGRID) [PMID 35831314]; MYO1B (BioGRID) [PMID 33961781]; POT1 (IntAct/BioGRID) [PMID 21044950]; PRKN (BioGRID) [PMID 35256949]; RAB24 (IntAct/BioGRID) [PMID 32296183]; RNF4 (BioGRID) [PMID 33961781]; RSPH1 (IntAct) [PMID 35914814]; SERBP1 (BioGRID) [PMID 33961781]; TAS2R41 (IntAct/BioGRID) [PMID 28514442, 33961781].
GAMT interacts with TERF1 (IntAct/BioGRID) [PMID 21044950]; TERF2IP (IntAct/BioGRID) [PMID 21044950]; TRIM39 (IntAct/BioGRID) [PMID 32296183]; TRIM67 (BioGRID) [PMID 36215168]; WIF1 (BioGRID) [PMID 33961781]; ZRANB1 (BioGRID) [PMID 35944360].